# spliceosomal complex

Organism: Candidozyma auris
Source: Gene Ontology annotations
Aspect: cellular component
Evidence codes: IEA electronic annotation

Any of a series of ribonucleoprotein complexes that contain snRNA(s) and small nuclear ribonucleoproteins (snRNPs), and are formed sequentially during the spliceosomal splicing of one or more substrate RNAs, and which also contain the RNA substrate(s) from the initial target RNAs of splicing, the splicing intermediate RNA(s), to the final RNA products. During cis-splicing, the initial target RNA is a single, contiguous RNA transcript, whether mRNA, snoRNA, etc., and the released products are a spliced RNA and an excised intron, generally as a lariat structure. During trans-splicing, there are two initial substrate RNAs, the spliced leader RNA and a pre-mRNA.

Genes annotated directly: part of, IEA (22):
CJI97_002939, B9J08_003547, B9J08_000135, B9J08_004907, B9J08_004070, B9J08_001497, B9J08_004743, B9J08_000327, CJI97_004061, B9J08_003101, B9J08_001782, CJI97_000140, B9J08_002121, B9J08_003652, CJI97_001541, CJI97_004991, B9J08_003574, B9J08_001065, B9J08_002222, B9J08_002923, B9J08_004813, B9J08_002294

Further genes annotated to more specific terms (6):
- B9J08_000188
- B9J08_000774
- B9J08_003080
- B9J08_004495
- B9J08_005327
- HSP60 (chaperone ATPase HSP60)

Identifier: GO:0005681
Synonyms: spliceosome complex
Parent terms: is a nuclear protein-containing complex; is a ribonucleoprotein complex
Child terms with annotated genes: U2-type spliceosomal complex (6); prespliceosome (2); post-mRNA release spliceosomal complex (12)
